microRNA set: Rad1
Species: Mus musculus
Database: miEAA, miRTarBase mature

microRNAs (9):
mmu-miR-10a-5p mmu-miR-10b-5p mmu-miR-1195 mmu-miR-3082-5p mmu-miR-3089-5p mmu-miR-339-5p mmu-miR-665-3p mmu-miR-706 mmu-miR-804
